neurohypophysis
Danio rerio, FishEnrichr library Phenotype GeneRIF Predicted zscore

Set type: genes predicted for the term from their co-expression with genes already linked to it

Genes (87):
ascl1a, ascl1b, atoh1a, barx1, bhlhe22, cart4, ccndx, cdh2, cdkn1ca, cdon, cxcl12b, dbx1b, dla, dld, dlx1a, dlx2a, dlx5a, dlx6a, efnb2b, elocb, en2a, evx2, ewsr1a, fgf10b, fgf4,
foxc1a, fzd7a, gap43, gbx2, gfi1aa, gh1, gsc, her8a, hes1, hey1, hoxd4a, isl2a, kcng4b, kremen1, lfng, lhx5, mdka, meis1b, myo6b, neurog1, nkx2.4b, nkx6-1, nkx6-2, nog1, npy,
nr2e1, nr2f1a, nr2f2, olig4, otol1a, otpa, pax2a, pcdh18b, pcsk5a, pitx3, plk4, pmm2, pomca, pou3f2b, prdm12b, prl, ptmab, rbm24a, rpl22, rpl36, rps19, ryr1a, s100s, six1b, slc17a8,
smo, sox11a, sox21a, sp9, tbx2a, tfap2a, tmc1, tmc2a, tmsb4x, tnnt3a, tox, yap1
